# GPR18 IDG GPCR ARCHS4 coexpression

Organism: Homo sapiens
Source: Enrichr library ARCHS4 IDG Coexp
Set type: genes whose expression correlates most with the named gene across public RNA-seq samples
Resource: http://amp.pharm.mssm.edu/archs4

Genes (299):
AC004987.9, AC130709.1, ACSBG2, ACTG1P17, ACTL7A, ACTL7B, ACTRT2, ADAM6, AGAP13P, AKAP3, AKAP4, AKNAD1, ALMS1, ANKRD30BP3, ANKRD53, ANTXRL, ATXN3L, AXDND1, BOD1L2, BPIFA3, C10orf120, C10orf62, C11orf42, C16orf78, C16orf82,
C1orf94, C20orf141, C20orf173, C21orf140, C2orf78, C3orf22, C4orf51, CABS1, CALR3, CAPZA3, CATSPERZ, CCDC116, CCDC185, CCDC187, CCDC188, CCDC196, CCDC54, CCDC63, CCDC7, CFAP144P1, CFAP99, CIMAP1D, CLK2P1, CLLU1-AS1, COX8C,
CPAP, CRISP2, CSNK1G2P1, CST13P, CTA-246H3.8, CTAGE1, CTB-134H23.2, CTC-441N14.4, CTD-2008P7.6, CUBNP3, CXorf51B, CYP11B1, DCDC2C, DGKA, DNAJB7, DNAJB8, DNAJC4, DRICH1, DUSP21, EIF4BP8, ENAM, EQTN, ETNK2, EVX2, FAAP20,
FAM153A, FAM153B, FAM186A, FAM187B, FAM209A, FAM209B, FAN1, FBXO24, FBXO39, FNDC8, FSCB, FUNDC2P2, GALNTL5, GARIN1B, GARIN2, GARIN3, GARIN5B, GARIN6, GIGYF2, GOLGA2P6, GOLGA6A, GOLGA6B, GOLGA6C, GOLGA6D, GOLGA6L10,
GOLGA8F, GOLGA8G, GOLGA8O, GOLGA8T, GTF2IP12, GTF2IP20, GXYLT1P4, H1-9P, HMGB4, HOMER2P1, HOMER2P2, HSFY1, HSFY1P1, HSFY2, IQCF4P, IRAG2, ISG20L2, KCNA6, KIF2B, KRT33A, LELP1, LHX3, LMNTD2, LOXHD1, LPIN1,
LRRC37A11P, LRRC37A12P, LRRC37A16P, LRRC37A17P, LRRC37A3, LRRC37A6P, LRRC37A9P, LRRC74A, LRTM3, MARCHF3, MEIOC, MORC1, MROH2B, MROH5, MS4A14, MS4A6E, NEFHP1, NPIPB4, NPIPB6, NPIPB7, NSUN4, NT5DC4, NUPR2, ODF1, OR11H7,
OR11K1P, OR2H1, OR7E101P, OR7E156P, OSBPL2, OTOG, PGK2, PHF7, PLCZ1, POLR1HASP, POTED, PPP1R2C, PRM1, PRM2, PRM3, PRNT, PROCA1, PRR30, PRSS37, PRSS58, PSG10P, PTPN22, RAD21L1, RASGEF1A, RFPL3S,
RGPD3, RGS13, RGS22, RNASE11, RNASEH1P2, RNF133, RNF148, RNF151, RP11-104H15.12, RP11-1109M24.13, RP11-114H24.2, RP11-12A20.6, RP11-1379J22.7, RP11-244K5.6, RP11-249L12.1, RP11-24M17.5, RP11-266L9.3, RP11-291L22.9, RP11-353N4.5, RP11-360D2.1, RP11-384K6.6, RP11-402G3.5, RP11-403F21.4, RP11-432M8.5, RP11-457D20.2,
RP11-486O13.5, RP11-526D8.7, RP11-527L4.9, RP11-566K19.5, RP11-632K20.6, RP11-726G1.1, RP11-727F15.14, RP11-798K23.3, RP11-823P9.3, RP11-848G14.5, RP11-91K8.4, RP11-98J23.1, RP13-254B10.1, RP4-816N1.8, RP5-860F19.8, RPL17P43, RTP5, SEPTIN4, SIRPD, SLC35G6, SMCP, SOX30, SPACA4, SPAM1, SPANXN1,
SPANXN2, SPANXN4, SPANXN5, SPATA12, SPATA3, SPATA31A1, SPATA31A3, SPATA31A5, SPATA31A6, SPATA31C1, SPATA31C2, SPATA31D1, SPATA31D3, SPATA31D4, SPATA31D5P, SPATA31E1, SPATA31F1, SPATA31F2P, SPATA32, SPATC1, SPEM1, SPEM2, SPPL2C, SPZ1, SRRM5,
SSMEM1, SSUH2, ST6GALNAC2, STAP1, STPG3, SUMO1P1, TBATA, TBC1D26, TBC1D28, TBC1D29P, TBC1D3F, TBC1D3G, TBC1D3P1, TCP11, TEKT5, TEX38, TEX44, TEX55, TEX56P, TMCO2, TMCO5A, TMCO5B, TMEM191C, TMEM31, TNP1,
TNP2, TPD52L3, TPPP2, TRAV3, TRIM17, TRIM42, TRMT5, TSPAN16, TSSK1B, TSSK2, TSSK6, TTLL8, TUT7, TXNDC2, U51561.1, UBE2U, UBL4B, UBQLN3, UBQLNL, USP6, VN1R32P, ZDHHC19, ZFC3H1, ZSCAN20
